GO term: histone H3K36me2/H3K36me3 demethylase activity
Species: Sus scrofa
Database: Gene Ontology annotations
Description: Catalysis of the removal of a methyl group from a tri- or a dimethyl-lysine residue at position 36 of the histone H3 protein. This is a dioxygenase reaction that is dependent on Fe(II) and 2-oxoglutarate.
Identifier: GO:0140681
Synonyms: histone H3-tri/dimethyl-lysine-36 demethylase activity
Parent terms: is a histone H3K36 demethylase activity
Aspect: molecular function
Evidence codes: IEA electronic annotation

Genes annotated directly (1):
- KDM4A (lysine demethylase 4A): enables, IEA
